Organism: Danio rerio
Source: Alliance of Genome Resources disease annotations
Evidence codes: IEA electronic annotation

Associated genes (1):
- sqstm1 (sequestosome 1): implicated via orthology, IEA based on SQSTM1 (Hsa)

Disease: frontotemporal dementia and/or amyotrophic lateral sclerosis 3
An amyotrophic lateral sclerosis that has material basis in mutation in the SQSTM1 gene on chromosome 5q35.
Identifier: DOID:0110068
Synonyms: FTDALS3
Parent terms: is a genetic disease; is a Frontotemporal Dementia and/or Amyotrophic Lateral Sclerosis
